# increased macrophage cell number

Organism: Mus musculus
Source: Mouse Genome Informatics, Mammalian Phenotype annotations of single-gene genotypes

greater than the normal numbers of macrophages

Genes whose perturbation gives this phenotype (86):
- Lcn2 (lipocalin 2): Lcn2<tm1Mrgr>/Lcn2<tm1Mrgr> PMID:21507940
- Sugct (succinyl-CoA glutarate-CoA transferase): Sugct<tm1.2Kald>/Sugct<tm1.2Kald> PMID:31722069
- Tnip1 (TNFAIP3 interacting protein 1): Tnip1<m1Btlr>/Tnip1<m1Btlr>
- Il18bp (interleukin 18 binding protein): Il18bp<tm1.1(KOMP)Vlcg>/Il18bp<tm1.1(KOMP)Vlcg> PMID:29295842
- Lsp1 (lymphocyte specific 1): Lsp1<tm1Jejb>/Lsp1<tm1Jejb> PMID:10961883
- Mmp9 (matrix metallopeptidase 9): Mmp9<tm1Tvu>/Mmp9<tm1Tvu> PMID:14764732
- Lmbr1l (limb region 1 like): Lmbr1l<m1Btlr>/Lmbr1l<m1Btlr> PMID:31073040
- Cd59a (CD59a antigen): Cd59a<tm1Bpm>/Cd59a<tm1Bpm> PMID:19246097
- Ociad1 (OCIA domain containing 1): Ociad1<tm1.1Msin>/Ociad1<tm1.1Msin> PMID:30952670
- Ccr4 (C-C motif chemokine receptor 4): Ccr4<tm1Pwr>/Ccr4<tm1Pwr> PMID:12154006
- Bcl3 (B cell leukemia/lymphoma 3): Bcl3<m1Btlr>/Bcl3<m1Btlr>; Bcl3<m1Btlr>/Bcl3<+>
- Pla2g15 (phospholipase A2, group XV): Pla2g15<tm1.1Jash>/Pla2g15<tm1.1Jash> PMID:16880524
- Usp21 (ubiquitin specific peptidase 21): Usp21<tm1.1Jhy>/Usp21<tm1.1Jhy> PMID:24493797
- Asah1 (N-acylsphingosine amidohydrolase 1): Asah1<tm1.2Geno>/Asah1<tm1.2Geno> PMID:29908121
- Thbs4 (thrombospondin 4): Thbs4<tm1Dgen>/Thbs4<tm1Dgen> PMID:31974349
- Npc1 (NPC intracellular cholesterol transporter 1): Npc1<tm1.1Dso>/Npc1<tm1.1Dso> PMID:26019327
- Ptpn2 (protein tyrosine phosphatase, non-receptor type 2): Ptpn2<tm1Mtr>/Ptpn2<tm1Mtr> PMID:9271584
- Jak3 (Janus kinase 3): Jak3<m3Btlr>/Jak3<m3Btlr>
- Dok3 (docking protein 3): Dok3<tm1Brs>/Dok3<tm1Brs> PMID:20548287
- Atm (ataxia telangiectasia mutated): Atm<m3Btlr>/Atm<m3Btlr>
- Ikzf1 (IKAROS family zinc finger 1): Ikzf1<plstc>/Ikzf1<plstc> PMID:12871645
- Relb (Relb proto-oncogene, NFKB subunit): Relb<Tg(H2-K1/GH1)106Bri>/Relb<Tg(H2-K1/GH1)106Bri> PMID:1443055
- Cd82 (CD82 antigen): Cd82<tm1Kjbr>/Cd82<tm1Kjbr> PMID:35754722
- Adgrf5 (adhesion G protein-coupled receptor F5): Adgrf5<tm1Shiro>/Adgrf5<tm1Shiro> PMID:23922714
- Fam3a (FAM3 metabolism regulating signaling molecule A): Fam3a<em1Cya>/Fam3a<em1Cya> PMID:28562339
- Tg (thyroglobulin): Tg<m4Btlr>/Tg<m4Btlr>
- Spp1 (secreted phosphoprotein 1): Spp1<Ric-r>/Spp1<+> PMID:6417017
- Pax5 (paired box 5): Pax5<m1Btlr>/Pax5<m1Btlr>
- Rad50 (RAD50 double strand break repair protein): Rad50<tm2Jpt>/Rad50<tm2Jpt> PMID:12208847
- Tusc2 (tumor suppressor 2, mitochondrial calcium regulator): Tusc2<tm1Avi>/Tusc2<tm1Avi> PMID:28351997
- Dnm2 (dynamin 2): Dnm2<tm2.1Ics>/Dnm2<+> PMID:32129442
- Lyn (Lyn proto-oncogene, Src family tyrosine kinase): Lyn<mld4>/Lyn<mld4> PMID:19201855; Lyn<M3Btlr>/Lyn<M3Btlr>; Lyn<M3Btlr>/Lyn<+>
- Ifih1 (interferon induced with helicase C domain 1): Ifih1<Rgsc422>/Ifih1<+> PMID:24530055
- Stk4 (serine/threonine kinase 4): Stk4<m1Btlr>/Stk4<m1Btlr>; Stk4<m2Btlr>/Stk4<m2Btlr>
- Mfap2 (microfibrillar-associated protein 2): Mfap2<tm1a(KOMP)Wtsi>/Mfap2<tm1a(KOMP)Wtsi> PMID:27445989
- Sctr (secretin receptor): Sctr<tm1Bkcc>/Sctr<tm1Bkcc> PMID:17283064
- Dclre1c (DNA cross-link repair 1C): Dclre1c<m1Btlr>/Dclre1c<m1Btlr>
- Mpz (myelin protein zero): Mpz<tm1Msch>/Mpz<+> PMID:18326085
- Inpp5d (inositol polyphosphate-5-phosphatase D): Inpp5d<el20>/Inpp5d<el20> PMID:21421839
- Runx1 (runt related transcription factor 1): Runx1<tm2.1Gss>/Runx1<tm2.1Gss> PMID:23823022
- Ticam1 (TIR domain containing adaptor molecule 1): Ticam1<Lps2>/Ticam1<Lps2> PMID:26015500
- Prkdc (protein kinase, DNA activated, catalytic polypeptide): Prkdc<scid>/Prkdc<scid> PMID:7995938; Prkdc<scid>/Prkdc<scid> PMID:8806787
- Nfkbib (nuclear factor of kappa light polypeptide gene enhancer in B cells inhibitor, beta): Nfkbib<tm1.2Rsch>/Nfkbib<tm1.2Rsch> PMID:20975042
- oh (obstructive hydrocephalus): oh/oh PMID:4116482
- Dpp4 (dipeptidylpeptidase 4): Dpp4<tm1(DPP4)Vlcg>/? PMID:27795435
- Prox1 (prospero homeobox 1): Prox1<tm1Gco>/Prox1<+> PMID:16170315
- Ppt2 (palmitoyl-protein thioesterase 2): Ppt2<tm1Hof>/Ppt2<tm1Hof> PMID:14528005
- Dock2 (dedicator of cyto-kinesis 2): Dock2<m7Btlr>/Dock2<m7Btlr>; Dock2<m7Btlr>/Dock2<+>
- Mir122 (microRNA 122): Mir122<tm1.1Apts>/Mir122<tm1.1Apts> PMID:22820290
- Cnn2 (calponin 2): Cnn2<tm1.2Jin>/Cnn2<tm1.2Jin> PMID:18617524
- Lep (leptin): Lep<m1Yst>/Lep<m1Yst> PMID:21151569
- Il2rg (interleukin 2 receptor, gamma chain): Il2rg<tm1Sug>/Y PMID:8562967
- Sumf1 (sulfatase modifying factor 1): Sumf1<Gt(RST760)Byg>/Sumf1<Gt(RST760)Byg> PMID:17360554
- Pld4 (phospholipase D family member 4): Pld4<thss>/Pld4<thss> PMID:30679154
- C1qtnf7 (C1q and tumor necrosis factor related protein 7): C1qtnf7<tm1(KOMP)Vlcg>/C1qtnf7<tm1(KOMP)Vlcg> PMID:28223291
- Sirt7 (sirtuin 7): Sirt7<tm1Fwa>/Sirt7<tm1Fwa> PMID:24210820
- Il18 (interleukin 18): Il18<tm1Khe>/Il18<tm1Khe> PMID:18573894
- B3gnt6 (UDP-GlcNAc:betaGal beta-1,3-N-acetylglucosaminyltransferase 6): B3gnt6<tm1Lx>/B3gnt6<tm1Lx> PMID:17517967
- Litaf (LPS-induced TN factor): Litaf<tm1.1Ics>/Litaf<tm1.1Ics> PMID:22729949
- Rag2 (recombination activating gene 2): Rag2<tm1Fwa>/Rag2<tm1Fwa> PMID:1547487
- Tgm2 (transglutaminase 2, C polypeptide): Tgm2<tm1Gml>/Tgm2<tm1Gml> PMID:18250473
- Bach2 (BTB and CNC homology, basic leucine zipper transcription factor 2): Bach2<tm1a(EUCOMM)Wtsi>/Bach2<tm1a(EUCOMM)Wtsi>
- Sftpd (surfactant associated protein D): Sftpd<tm1Jhf>/Sftpd<tm1Jhf> PMID:10801980
- Asl (argininosuccinate lyase): Asl<tm1Brle>/Asl<tm1Brle> PMID:22081021
- Ptpn6 (protein tyrosine phosphatase, non-receptor type 6): Ptpn6<m3Btlr>/Ptpn6<m3Btlr>; Ptpn6<m3Btlr>/Ptpn6<+>
- Steap4 (STEAP family member 4): Steap4<tm1Dgen>/Steap4<tm1Dgen> PMID:17482547
- Bcs1l (BCS1 homolog, ubiquinol-cytochrome c reductase complex chaperone): Bcs1l<tm1.1Levp>/Bcs1l<tm1.1Levp> PMID:28424480
- Ebi3 (Epstein-Barr virus induced gene 3): Ebi3<Gt716Lex>/Ebi3<Gt716Lex> PMID:23102608
- Tcrg (T cell receptor gamma chain): Tcrg<tm1Scar>/Tcrg<tm1Scar> PMID:16034115
- Cd209b (CD209b antigen): Cd209b<tm1.1Cfg>/Cd209b<tm1.1Cfg> PMID:23118208
- Klf15 (Kruppel-like transcription factor 15): Klf15<tm1Jain>/Klf15<tm1Jain> PMID:23999430
- Dck (deoxycytidine kinase): Dck<m1Btlr>/Dck<m1Btlr>
- Rag1 (recombination activating 1): Rag1<tm1Mom>/Rag1<tm1Mom> PMID:14557749
- Mefv (Mediterranean fever): Mefv<tm5.1(MEFV)Chae>/Mefv<tm5.1(MEFV)Chae> PMID:21600797
- Lilrb4a (leukocyte immunoglobulin-like receptor, subfamily B, member 4A): Lilrb4a<tm1Eol>/Lilrb4a<tm1Eol> PMID:17761953
- Cyp19a1 (cytochrome P450, family 19, subfamily a, polypeptide 1): Cyp19a1<tm1Sih>/Cyp19a1<tm1Sih> PMID:25447050
- Cd200 (CD200 molecule): Cd200<tm1Jods>/Cd200<tm1Jods> PMID:11099416
- Nfkbia (nuclear factor of kappa light polypeptide gene enhancer in B cells inhibitor, alpha): Nfkbia<tm1Stw>/Nfkbia<tm1Stw> PMID:8628301
- Lamp3 (lysosomal-associated membrane protein 3): Lamp3<em1Damme>/Lamp3<em1Damme> PMID:34161347
- Irf8 (interferon regulatory factor 8): Irf8<tm1Hor>/Irf8<tm1Hor> PMID:8861914
- C4b (complement C4B): C4b<tm1Crr>/C4b<tm1Crr> PMID:11067882
- Tnfaip3 (tumor necrosis factor, alpha-induced protein 3): Tnfaip3<tm1Ama>/Tnfaip3<tm1Ama> PMID:11009421; Tnfaip3<m1Apb>/Tnfaip3<m1Apb> PMID:35464428
- Plat (plasminogen activator, tissue): Plat<tm1Mlg>/Plat<tm1Mlg> PMID:10880388
- Nfe2l2 (nuclear factor, erythroid derived 2, like 2): Nfe2l2<tm1Ywk>/Nfe2l2<tm1Ywk> PMID:12101242
- Slc29a3 (solute carrier family 29 (nucleoside transporters), member 3): Slc29a3<tm1Lex>/Slc29a3<tm1Lex> PMID:22174130
- Hr (Hr, lysine demethylase and nuclear receptor corepressor): Hr<hr>/Hr<hr> PMID:11013214

Further genes annotated to more specific terms (72):
- Postn (periostin, osteoblast specific factor)
- Smpd1 (sphingomyelin phosphodiesterase 1, acid lysosomal)
- Fblim1 (filamin binding LIM protein 1)
- Ctsk (cathepsin K)
- Tnfrsf11b (tumor necrosis factor receptor superfamily, member 11b (osteoprotegerin))
- Dpp3 (dipeptidylpeptidase 3)
- Notch3 (notch 3)
- Tcirg1 (T cell, immune regulator 1, ATPase, H+ transporting, lysosomal V0 protein A3)
- Sgpl1 (sphingosine phosphate lyase 1)
- Ighm (immunoglobulin heavy constant mu)
- Idh2 (isocitrate dehydrogenase 2 (NADP+), mitochondrial)
- Notch2 (notch 2)
- Tob2 (transducer of ERBB2, 2)
- Sqstm1 (sequestosome 1)
- Gulp1 (GULP, engulfment adaptor PTB domain containing 1)
- Abcg1 (ATP binding cassette subfamily G member 1)
- Lifr (LIF receptor alpha)
- Ncor2 (nuclear receptor co-repressor 2)
- Cldn18 (claudin 18)
- Vcp (valosin containing protein)
- Ciita (class II transactivator)
- P2rx7 (purinergic receptor P2X, ligand-gated ion channel, 7)
- Tmem178 (transmembrane protein 178)
- Il6st (interleukin 6 signal transducer)
- Trpv5 (transient receptor potential cation channel, subfamily V, member 5)
- Lif (leukemia inhibitory factor)
- Ibsp (integrin binding sialoprotein)
- Inpp4b (inositol polyphosphate-4-phosphatase, type II)
- Sh3bp2 (SH3-domain binding protein 2)
- Hfe (homeostatic iron regulator)
- Nlrp3 (NLR family, pyrin domain containing 3)
- Farp2 (FERM, RhoGEF and pleckstrin domain protein 2)
- Thrb (thyroid hormone receptor beta)
- Tnfrsf11a (tumor necrosis factor receptor superfamily, member 11a, NFKB activator)
- Dkk2 (dickkopf WNT signaling pathway inhibitor 2)
- Zfp467 (zinc finger protein 467)
- Mitf (melanogenesis associated transcription factor)
- Iapp (islet amyloid polypeptide)
- Gpr55 (G protein-coupled receptor 55)
- Stat1 (signal transducer and activator of transcription 1)
- Gata1 (GATA binding protein 1)
- Clec2d (C-type lectin domain family 2, member d)
- Itgb3 (integrin beta 3)
- Egr1 (early growth response 1)
- Ppard (peroxisome proliferator activator receptor delta)
- Lrrk1 (leucine-rich repeat kinase 1)
- Esr1 (estrogen receptor 1 (alpha))
- Gnptab (N-acetylglucosamine-1-phosphate transferase, alpha and beta subunits)
- Clcn7 (chloride channel, voltage-sensitive 7)
- Sfrp4 (secreted frizzled-related protein 4)
- Fgfr3 (fibroblast growth factor receptor 3)
- Mims1 (mitochondrial inner membrane scaffold 1)
- Mexis (macrophage expressed LXRa(NR1H3)-dependent amplifier of Abca1 transcription lncRNA)
- Ebf1 (early B cell factor 1)
- Nfe2 (nuclear factor, erythroid derived 2)
- Irs1 (insulin receptor substrate 1)
- Hspg2 (perlecan (heparan sulfate proteoglycan 2))
- Cnot3 (CCR4-NOT transcription complex, subunit 3)
- Id1 (inhibitor of DNA binding 1, HLH protein)
- Bbln (bublin coiled coil protein)
- Itln1 (intelectin 1 (galactofuranose binding))
- Ldlr (low density lipoprotein receptor)
- Akr1a1 (aldo-keto reductase family 1, member A1)
- Cartpt (CART prepropeptide)
- Ccl2 (C-C motif chemokine ligand 2)
- Rab33b (RAB33B, member RAS oncogene family)
- Ggt1 (gamma-glutamyltransferase 1)
- Irak3 (interleukin-1 receptor-associated kinase 3)
- Wdr1 (WD repeat domain 1)
- Tcf7 (transcription factor 7, T cell specific)
- Wrn (Werner syndrome RecQ like helicase)
- Fosl2 (fos-like antigen 2)

Identifier: MP:0005425
Synonyms: increased macrophage numbers
Parent terms: is a increased leukocyte cell number; is a abnormal macrophage cell number
Child terms with annotated genes: increased macrophage derived foam cell number (8); increased osteoclast cell number (71)
